lattice corneal dystrophy
Homo sapiens, Harmonizome dataset DISEASES Text-mining Gene-Disease Association Evidence Scores

Set type: disease
Association: gene-disease associations from automated text-mining of biomedical literature
Measurement: association by text-mining

Genes (35):
- TGFBI (transforming growth factor beta induced)
- GSN (gelsolin)
- TBCD (tubulin folding cofactor D)
- CHST6 (carbohydrate sulfotransferase 6)
- H3-5 (H3.5 histone)
- APCS (amyloid P component, serum)
- APOA4 (apolipoprotein A4)
- TNFAIP6 (TNF alpha induced protein 6)
- KLK14 (kallikrein related peptidase 14)
- TACSTD2 (tumor associated calcium signal transducer 2)
- COL8A2 (collagen type VIII alpha 2 chain)
- HTRA1 (HtrA serine peptidase 1)
- KRT3 (keratin 3)
- TTR (transthyretin)
- SLC3A2 (solute carrier family 3 member 2)
- RNGTT (RNA guanylyltransferase and 5'-phosphatase)
- DHX9 (DExH-box helicase 9)
- GCDH (glutaryl-CoA dehydrogenase)
- FZD4 (frizzled class receptor 4)
- SAA1 (serum amyloid A1)
- SERPINE2 (serpin family E member 2)
- ITGA6 (integrin subunit alpha 6)
- AMELY (amelogenin Y-linked)
- NID1 (nidogen 1)
- IGFBP5 (insulin like growth factor binding protein 5)
- AMELX (amelogenin X-linked)
- ABCC6 (ATP binding cassette subfamily C member 6)
- TGFB1 (transforming growth factor beta 1)
- SMAD7 (SMAD family member 7)
- COL2A1 (collagen type II alpha 1 chain)
- COL7A1 (collagen type VII alpha 1 chain)
- FBN1 (fibrillin 1)
- F2R (coagulation factor II thrombin receptor)
- LCAT (lecithin-cholesterol acyltransferase)
- APOE (apolipoprotein E)
